Organism: Homo sapiens
Source: miEAA, GO Annotations indirect mature

microRNAs (82):
hsa-let-7a-5p, hsa-let-7c-5p, hsa-let-7f-5p, hsa-miR-1-3p, hsa-miR-106a-5p, hsa-miR-107, hsa-miR-1233-5p, hsa-miR-124-3p, hsa-miR-125a-3p, hsa-miR-1273h-5p, hsa-miR-136-5p, hsa-miR-142-3p, hsa-miR-146a-5p, hsa-miR-146b-5p, hsa-miR-149-3p, hsa-miR-149-5p, hsa-miR-155-3p, hsa-miR-155-5p, hsa-miR-16-5p, hsa-miR-203a-3p, hsa-miR-214-5p, hsa-miR-22-3p, hsa-miR-223-3p, hsa-miR-24-3p, hsa-miR-26a-5p,
hsa-miR-30b-3p, hsa-miR-30c-1-3p, hsa-miR-30c-2-3p, hsa-miR-3122, hsa-miR-3178, hsa-miR-335-5p, hsa-miR-365a-3p, hsa-miR-3689a-3p, hsa-miR-3689b-3p, hsa-miR-3689c, hsa-miR-383-3p, hsa-miR-3913-5p, hsa-miR-3937, hsa-miR-4284, hsa-miR-4466, hsa-miR-4486, hsa-miR-4493, hsa-miR-4505, hsa-miR-4508, hsa-miR-450a-1-3p, hsa-miR-4514, hsa-miR-451a, hsa-miR-4645-5p, hsa-miR-4673, hsa-miR-4692,
hsa-miR-4728-5p, hsa-miR-4746-3p, hsa-miR-4753-5p, hsa-miR-4755-3p, hsa-miR-488-3p, hsa-miR-510-3p, hsa-miR-5681a, hsa-miR-5787, hsa-miR-605-3p, hsa-miR-6126, hsa-miR-6513-5p, hsa-miR-6514-3p, hsa-miR-6730-5p, hsa-miR-675-5p, hsa-miR-6768-3p, hsa-miR-6779-5p, hsa-miR-6780a-5p, hsa-miR-6785-5p, hsa-miR-6788-5p, hsa-miR-6799-5p, hsa-miR-6808-5p, hsa-miR-6811-3p, hsa-miR-6847-3p, hsa-miR-6883-5p, hsa-miR-6893-5p,
hsa-miR-7106-5p, hsa-miR-764, hsa-miR-7977, hsa-miR-887-5p, hsa-miR-9-5p, hsa-miR-940, hsa-miR-98-5p

microRNA set: response to peptidoglycan (GO:0032494)
